Organism: Saccharomyces cerevisiae S288C
Source: Saccharomyces Genome Database phenotype annotations

Genes whose perturbation gives this phenotype (1):
- CBK1 (serine/threonine protein kinase CBK1): null, classical genetics, cells maintain an axial budding pattern PMID:10970846

Phenotype: axial budding pattern: normal
Localization of the newly emerging bud near the site of the previous bud.
